myotome (part 2 of 3)
Danio rerio, Alliance of Genome Resources curated wild-type expression

Muscle that develops from somite and gives rise to body wall muscle masses.

Identifier: ZFA:0001056
Synonyms: myomeres
Parent terms: is a anatomical entity; is a muscle; part of trunk musculature
Child terms with annotated genes: myotome somite 14 (1); myotome somite 4 (1); myotome somite 7 (1); myotome somite 1 (1); myotome somite 10 (1); epaxial myotome region (6); hypaxial myotome region (106); myoseptum (108)
Aspect: zebrafish anatomy

Genes expressed here, continued:
- fmnl1a: (Pharyngula:Prim-5, RNA in situ) PMID:23072729
- idh3a: (Pharyngula:Prim-15, RNA in situ); (Pharyngula:Prim-25, RNA in situ); 3 more
- si:ch211-198n5.11: (Pharyngula:Prim-15, RNA in situ); (Pharyngula:Prim-5, RNA in situ); 5 more
- myo1ca: (Larval:Protruding-mouth, RNA in situ) PMID:23715127
- slc6a8: (Pharyngula:Prim-5, RNA in situ) PMID:18065431
- vash2: (Segmentation:26+ somites, RNA in situ); (Segmentation:20-25 somites, RNA in situ); 1 more
- ache: (Pharyngula:Prim-5, RNA in situ) PMID:29371671; (Pharyngula:Prim-5, RNA in situ); 2 more
- im:6908257: (Segmentation:20-25 somites, RNA in situ); (Segmentation:26+ somites, RNA in situ); 5 more
- ndufa8: (Hatching:Long-pec, RNA in situ); (Pharyngula:High-pec, RNA in situ); 5 more
- hsc70: (Pharyngula:Prim-25, RNA in situ); (Hatching:Long-pec, RNA in situ); 2 more
- met: (Larval:Days 21-29, RNA in situ) PMID:17276339
- cpt1b: (Pharyngula:Prim-5, RNA in situ) PMID:41307307
- pfkma: (Pharyngula:High-pec, RNA in situ); (Segmentation:26+ somites, RNA in situ); 5 more
- cers2a: (Hatching:Long-pec, RNA in situ) PMID:23203913; (Larval:Day 5, RNA in situ) PMID:23203913
- pals2a (protein associated with LIN7 2, MAGUK p55 family member a): (Pharyngula:Prim-25, RNA in situ); (Segmentation:26+ somites, RNA in situ); 5 more
- pabpc1b: (Segmentation:26+ somites, RNA in situ); (Pharyngula:Prim-5, RNA in situ); 1 more
- mef2d (myocyte enhancer factor 2d): (Hatching:Long-pec, RNA in situ) PMID:24143132
- trim109: (Pharyngula:Prim-5, RNA in situ); (Segmentation:26+ somites, RNA in situ); 1 more
- scfd1 (sec1 family domain containing 1): (Pharyngula:Prim-5, RNA in situ) PMID:27851892; (Pharyngula:Prim-25, RNA in situ) PMID:27851892
- arfip2b: (Segmentation:20-25 somites, RNA in situ); (Segmentation:26+ somites, RNA in situ); 1 more
- fbn3: (Segmentation:14-19 somites, RNA in situ) PMID:19007914; (Segmentation:10-13 somites, RNA in situ) PMID:19007914
- cnfn: (Pharyngula:Prim-5, RNA in situ); (Pharyngula:Prim-25, RNA in situ); 3 more
- alpl: (Segmentation:20-25 somites, RNA in situ); (Pharyngula:Prim-5, RNA in situ); 1 more
- mybphb: (Segmentation:20-25 somites, RNA in situ); (Pharyngula:Prim-5, RNA in situ); 1 more
- large1: (Segmentation:14-19 somites, RNA in situ) PMID:18632251
- tob1a: (Pharyngula:Prim-5, RNA in situ); (Segmentation:20-25 somites, RNA in situ); 3 more
- irf2bp2b: (Segmentation:26+ somites, RNA in situ); (Pharyngula:Prim-5, RNA in situ); 1 more
- kyat3.2: (Segmentation:20-25 somites, RNA in situ); (Segmentation:26+ somites, RNA in situ); 1 more
- slc2a9l2: (Larval:Protruding-mouth, RNA in situ) PMID:19458281
- col6a1: (Pharyngula:Prim-5, RNA in situ) PMID:31882701
- bach2b: (Pharyngula:Prim-5, RNA in situ) PMID:32132179; (Hatching:Long-pec, RNA in situ) PMID:32132179; 1 more
- slc43a2b: (Hatching:Long-pec, RNA in situ); (Pharyngula:High-pec, RNA in situ)
- pomt2: (Segmentation:14-19 somites, RNA in situ) PMID:18632251
- itgb6: (Segmentation:20-25 somites, RNA in situ); (Segmentation:26+ somites, RNA in situ); 1 more
- ttn.2: (Pharyngula:Prim-15, RNA in situ); (Segmentation:20-25 somites, RNA in situ); 8 more
- mat1a: (Segmentation:26+ somites, RNA in situ); (Pharyngula:Prim-5, RNA in situ); 3 more
- cisha (cytokine inducible SH2 containing protein a): (Pharyngula:Prim-25, RNA in situ); (Segmentation:20-25 somites, RNA in situ); 5 more
- cilp: (Pharyngula:Prim-5, RNA in situ); (Hatching:Long-pec, RNA in situ); 5 more
- pappab: (Pharyngula:Prim-5, RNA in situ) PMID:23430244; (Segmentation:14-19 somites, RNA in situ) PMID:23430244
- ptp4a2b: (Larval:Protruding-mouth, RNA in situ) PMID:23641863
- pdss1: (Segmentation:14-19 somites, RNA in situ); (Segmentation:26+ somites, RNA in situ); 4 more
- itga6a (integrin subunit alpha 6a): (Segmentation:14-19 somites, RNA in situ) PMID:23109907
- hspg2: (Pharyngula:Prim-5, RNA in situ) PMID:18426981
- eif4eb (eukaryotic translation initiation factor 4eb): (Segmentation:26+ somites, RNA in situ); (Pharyngula:Prim-5, RNA in situ); 1 more
- atoh8 (atonal bHLH transcription factor 8): (Larval:Protruding-mouth, RNA in situ) PMID:20532172
- fzd8a: (Hatching:Long-pec, RNA in situ) PMID:19595791
- im:7151827: (Segmentation:26+ somites, RNA in situ); (Pharyngula:High-pec, RNA in situ); 5 more
- znf503: (Segmentation:26+ somites, RNA in situ); (Segmentation:20-25 somites, RNA in situ); 1 more
- sdhb: (Segmentation:20-25 somites, RNA in situ); (Pharyngula:Prim-25, RNA in situ); 5 more
- col5a1: (Hatching:Long-pec, RNA in situ) PMID:20102740; (Larval:Protruding-mouth, RNA in situ) PMID:20102740
- tecpr2: (Larval:Protruding-mouth, RNA in situ) PMID:41298403; (Larval:Day 5, RNA in situ) PMID:41298403
- pvalb3: (Hatching:Long-pec, RNA in situ); (Pharyngula:Prim-5, RNA in situ); 5 more
- mcama: (Pharyngula:Prim-25, RNA in situ); (Pharyngula:Prim-15, RNA in situ)
- cavin4a: (Hatching:Long-pec, RNA in situ) PMID:34633413; (Hatching:Long-pec, RNA in situ); 6 more
- rapsn: (Segmentation:26+ somites, RNA in situ); (Pharyngula:Prim-15, RNA in situ); 6 more
- suclg1: (Segmentation:26+ somites, RNA in situ); (Pharyngula:Prim-5, RNA in situ); 5 more
- aktip: (Segmentation:26+ somites, RNA in situ); (Pharyngula:Prim-15, RNA in situ); 4 more
- sb:cb631 (sb:cb631): (Segmentation:20-25 somites, RNA in situ); (Pharyngula:Prim-5, RNA in situ); 1 more
- zgc:113518: (Pharyngula:Prim-15, RNA in situ); (Pharyngula:Prim-25, RNA in situ); 3 more
- oxa1l: (Segmentation:20-25 somites, RNA in situ); (Segmentation:26+ somites, RNA in situ); 1 more
- mylpfb (myosin light chain, phosphorylatable, fast skeletal muscle b): (Pharyngula:Prim-5, RNA in situ); (Pharyngula:Prim-15, RNA in situ); 6 more
- sqstm1: (Segmentation:20-25 somites, RNA in situ); (Pharyngula:Prim-5, RNA in situ); 1 more
- timcc: (Segmentation:20-25 somites, RNA in situ); (Segmentation:26+ somites, RNA in situ); 1 more
- zgc:112052: (Segmentation:20-25 somites, RNA in situ); (Pharyngula:High-pec, RNA in situ); 5 more
- palm1a: (Segmentation:20-25 somites, RNA in situ); (Pharyngula:Prim-5, RNA in situ); 3 more
- kif7: (Segmentation:20-25 somites, immunohistochemistry) PMID:24339784
- tbc1d4: (Pharyngula:Prim-5, RNA in situ); (Segmentation:20-25 somites, RNA in situ); 1 more
- ankrd1a: (Larval:Day 4, RNA in situ) PMID:30252882; (Larval:Protruding-mouth, RNA in situ) PMID:30252882; 1 more
- cavin1a: (Hatching:Long-pec, RNA in situ) PMID:26323694
- hspb1: (Pharyngula:Prim-5, RNA in situ) PMID:16326146; (Pharyngula:Prim-5, RNA in situ); 12 more
- psat1: (Hatching:Long-pec, RNA in situ); (Pharyngula:High-pec, RNA in situ)
- uqcrfs1: (Pharyngula:Prim-5, RNA in situ); (Segmentation:26+ somites, RNA in situ); 1 more
- thumpd3: (Segmentation:26+ somites, RNA in situ); (Pharyngula:Prim-5, RNA in situ); 1 more
- snai1a (snail family zinc finger 1a): (Pharyngula:Prim-5, RNA in situ); (Segmentation:20-25 somites, RNA in situ); 2 more
- pes1: (Pharyngula:Prim-15, RNA in situ); (Segmentation:26+ somites, RNA in situ); 3 more
- cap2: (Hatching:Long-pec, immunohistochemistry) PMID:23022774
- nexn: (Pharyngula:Prim-25, RNA in situ); (Pharyngula:Prim-5, RNA in situ); 7 more
- cdh15: (Pharyngula:Prim-5, RNA in situ); (Segmentation:26+ somites, RNA in situ); 3 more
- tfb2m: (Pharyngula:Prim-5, RNA in situ); (Segmentation:26+ somites, RNA in situ); 3 more
- ca2 (carbonic anhydrase 2): (Pharyngula:Prim-5, RNA in situ); (Pharyngula:Prim-5, RNA in situ) PMID:29738878; 4 more
- myh11a: (Larval:Days 7-13, RNA in situ) PMID:18415940
- wfs1a: (Pharyngula:High-pec, RNA in situ); (Pharyngula:Prim-15, RNA in situ); 5 more
- pa2g4a: (Pharyngula:Prim-5, RNA in situ); (Segmentation:20-25 somites, RNA in situ); 3 more
- anxa6: (Pharyngula:Prim-5, RNA in situ); (Hatching:Long-pec, RNA in situ); 5 more
- hey1: (Pharyngula:Prim-25, RNA in situ); (Pharyngula:High-pec, RNA in situ); 2 more
- ryr3: (Pharyngula:Prim-15, RNA in situ) PMID:16249237
- lrrfip2: (Segmentation:20-25 somites, RNA in situ); (Pharyngula:Prim-5, RNA in situ); 3 more
- sox6: (Pharyngula:Prim-5, RNA in situ) PMID:18065431
- homer1b: (Pharyngula:Prim-25, RNA in situ); (Segmentation:20-25 somites, RNA in situ); 3 more
- dmd: (Larval:Protruding-mouth, immunohistochemistry) PMID:24131632; (Hatching:Long-pec, immunohistochemistry) PMID:18281032; 12 more
- chchd10 (coiled-coil-helix-coiled-coil-helix domain containing 10): (Pharyngula:High-pec, RNA in situ); (Pharyngula:Prim-25, RNA in situ); 5 more
- aco2: (Pharyngula:Prim-15, RNA in situ); (Hatching:Long-pec, RNA in situ); 2 more
- hspe1: (Pharyngula:Prim-5, RNA in situ); (Segmentation:20-25 somites, RNA in situ); 1 more
- diabloa: (Pharyngula:Prim-25, RNA in situ); (Segmentation:26+ somites, RNA in situ); 3 more
- sb:cb552: (Segmentation:26+ somites, RNA in situ); (Segmentation:20-25 somites, RNA in situ); 1 more
- drd3: (Pharyngula:Prim-5, RNA in situ) PMID:15188433
- cox5aa (cytochrome c oxidase subunit 5Aa): (Pharyngula:Prim-25, RNA in situ); (Segmentation:26+ somites, RNA in situ); 5 more
- ghra (growth hormone receptor a): (Hatching:Long-pec, RNA in situ) PMID:20230916
- susd2: (Segmentation:20-25 somites, RNA in situ); (Pharyngula:Prim-5, RNA in situ); 3 more
- meox2a: (Segmentation:26+ somites, RNA in situ) PMID:25119043
- tfam: (Larval:Day 4, RNA in situ) PMID:22465854; (Pharyngula:Prim-5, RNA in situ) PMID:22465854; 3 more
- ndufv2: (Segmentation:26+ somites, RNA in situ); (Segmentation:20-25 somites, RNA in situ); 3 more
- col19a1 (collagen, type XIX, alpha 1): (Pharyngula:Prim-5, RNA in situ) PMID:21098567; (Pharyngula:Prim-25, RNA in situ) PMID:21098567; 2 more
- nt5c3a (5'-nucleotidase, cytosolic IIIA): (Segmentation:20-25 somites, RNA in situ); (Segmentation:26+ somites, RNA in situ); 1 more
- tnnt2c: (Pharyngula:Prim-15, RNA in situ); (Pharyngula:High-pec, RNA in situ); 5 more
- mettl21e: (Segmentation:20-25 somites, RNA in situ); (Segmentation:26+ somites, RNA in situ); 1 more
- llph: (Pharyngula:Prim-25, RNA in situ); (Pharyngula:Prim-15, RNA in situ); 3 more
- etfa: (Segmentation:26+ somites, RNA in situ); (Pharyngula:Prim-5, RNA in situ); 5 more
- usp9: (Pharyngula:Prim-5, RNA in situ) PMID:18041927
- blcap: (Segmentation:26+ somites, RNA in situ); (Pharyngula:Prim-5, RNA in situ); 1 more
- col15a1b: (Pharyngula:Prim-5, immunohistochemistry) PMID:26937007; (Segmentation:14-19 somites, immunohistochemistry) PMID:26937007
- fam107b: (Pharyngula:Prim-25, RNA in situ); (Segmentation:20-25 somites, RNA in situ); 4 more
- gpd1b: (Pharyngula:Prim-25, RNA in situ); (Pharyngula:High-pec, RNA in situ); 2 more
- btg1: (Segmentation:20-25 somites, RNA in situ); (Pharyngula:Prim-5, RNA in situ); 1 more
- prdx3: (Pharyngula:Prim-5, RNA in situ); (Segmentation:26+ somites, RNA in situ); 3 more
- cenpn: (Pharyngula:Prim-15, RNA in situ); (Pharyngula:Prim-5, RNA in situ); 3 more
- aimp2: (Segmentation:20-25 somites, RNA in situ); (Pharyngula:Prim-5, RNA in situ); 1 more
- pkmb: (Segmentation:26+ somites, RNA in situ); (Pharyngula:High-pec, RNA in situ); 5 more
- snx15: (Pharyngula:Prim-5, RNA in situ); (Pharyngula:Prim-25, RNA in situ); 3 more
- trim101: (Pharyngula:Prim-25, RNA in situ); (Segmentation:20-25 somites, RNA in situ); 4 more
- dldh: (Pharyngula:Prim-15, RNA in situ); (Pharyngula:Prim-25, RNA in situ); 3 more
- tpm4a: (Segmentation:20-25 somites, RNA in situ) PMID:18583338; (Segmentation:20-25 somites, RNA in situ); 10 more
- rps17: (Segmentation:20-25 somites, RNA in situ); (Pharyngula:Prim-5, RNA in situ); 1 more
- im:7154736: (Segmentation:14-19 somites, RNA in situ); (Pharyngula:Prim-25, RNA in situ); 6 more
- tnnt3b: (Pharyngula:High-pec, RNA in situ); (Pharyngula:Prim-5, RNA in situ); 5 more
- arhgap17a: (Pharyngula:Prim-25, RNA in situ); (Pharyngula:Prim-15, RNA in situ)
- smyhc1 (slow myosin heavy chain 1): (Hatching:Long-pec, RNA in situ); (Segmentation:26+ somites, RNA in situ); 7 more
- col12a1a: (Larval:Day 5, immunohistochemistry) PMID:24131632; (Pharyngula:Prim-5, immunohistochemistry) PMID:18983916; 1 more
- cers4a: (Hatching:Long-pec, RNA in situ) PMID:23203913; (Larval:Day 5, RNA in situ) PMID:23203913
- foxc1a: (Segmentation:20-25 somites, RNA in situ); (Pharyngula:Prim-5, RNA in situ); 1 more
- ddit4: (Segmentation:20-25 somites, RNA in situ); (Pharyngula:Prim-5, RNA in situ); 1 more
- ctsk: (Pharyngula:Prim-25, RNA in situ); (Pharyngula:Prim-15, RNA in situ)
- plekhh1: (Pharyngula:Prim-25, RNA in situ); (Pharyngula:Prim-15, RNA in situ)
- im:7140423: (Pharyngula:Prim-5, RNA in situ); (Pharyngula:Prim-25, RNA in situ); 3 more
- ldb3a (LIM domain binding 3a): (Pharyngula:High-pec, RNA in situ); (Pharyngula:Prim-5, RNA in situ); 6 more
- tcf15: (Segmentation:26+ somites, RNA in situ); (Pharyngula:Prim-15, RNA in situ); 3 more
- lap3: (Pharyngula:Prim-5, RNA in situ); (Segmentation:26+ somites, RNA in situ); 1 more
- ndufa10: (Pharyngula:Prim-25, RNA in situ); (Pharyngula:Prim-15, RNA in situ); 3 more
- fkbp1b: (Pharyngula:Prim-15, RNA in situ); (Hatching:Long-pec, RNA in situ); 5 more
- tecrb: (Segmentation:20-25 somites, RNA in situ); (Pharyngula:Prim-5, RNA in situ); 1 more
- higd1a: (Pharyngula:Prim-5, RNA in situ); (Segmentation:20-25 somites, RNA in situ); 1 more
- atp5mc3b (ATP synthase membrane subunit c locus 3b): (Segmentation:20-25 somites, RNA in situ); (Segmentation:26+ somites, RNA in situ); 1 more
- slc1a4 (solute carrier family 1 member 4): (Pharyngula:Prim-25, RNA in situ); (Segmentation:20-25 somites, RNA in situ); 3 more
- gpx4b: (Pharyngula:Prim-5, RNA in situ); (Pharyngula:Prim-5, RNA in situ) PMID:26315538; 6 more
- trim63a (tripartite motif containing 63a): (Pharyngula:Prim-5, RNA in situ) PMID:31669374; (Pharyngula:Prim-25, RNA in situ); 6 more
- lin7a: (Pharyngula:Prim-5, RNA in situ); (Pharyngula:High-pec, RNA in situ); 3 more
- ahcyl2b: (Pharyngula:Prim-25, RNA in situ); (Pharyngula:Prim-15, RNA in situ)
- col5a2a: (Pharyngula:Prim-25, RNA in situ); (Segmentation:26+ somites, RNA in situ); 3 more
- ubtfl: (Segmentation:26+ somites, RNA in situ); (Segmentation:20-25 somites, RNA in situ); 5 more
- atp2a2b: (Pharyngula:Prim-25, RNA in situ); (Pharyngula:Prim-15, RNA in situ); 5 more
- plekhg4: (Segmentation:26+ somites, RNA in situ); (Pharyngula:Prim-5, RNA in situ); 1 more
- celf1: (Pharyngula:Prim-5, RNA in situ); (Segmentation:20-25 somites, RNA in situ); 1 more
- snai2: (Segmentation:26+ somites, RNA in situ); (Pharyngula:Prim-5, RNA in situ); 1 more
- pabpc4: (Segmentation:20-25 somites, RNA in situ); (Pharyngula:Prim-5, RNA in situ); 2 more
- esrra: (Pharyngula:Prim-5, RNA in situ); (Segmentation:20-25 somites, RNA in situ); 1 more
- ide (insulin degrading enzyme): (Pharyngula:Prim-5, RNA in situ) PMID:18065431
- zgc:63569: (Segmentation:26+ somites, RNA in situ); (Pharyngula:Prim-5, RNA in situ); 1 more
- mrps35: (Segmentation:20-25 somites, RNA in situ); (Pharyngula:Prim-5, RNA in situ); 2 more
- akap1b: (Segmentation:20-25 somites, RNA in situ); (Pharyngula:Prim-5, RNA in situ); 1 more
- hdac8: (Pharyngula:Prim-25, RNA in situ) PMID:30246374; (Hatching:Long-pec, RNA in situ) PMID:30246374; 1 more
- fbxo9: (Segmentation:26+ somites, RNA in situ); (Segmentation:14-19 somites, RNA in situ); 4 more
- nop2: (Segmentation:26+ somites, RNA in situ); (Pharyngula:Prim-5, RNA in situ); 1 more
- popdc2: (Pharyngula:Prim-5, RNA in situ) PMID:22290329
- wnt16: (Segmentation:26+ somites, RNA in situ); (Pharyngula:Prim-15, RNA in situ); 3 more
- bag2: (Pharyngula:Prim-25, RNA in situ); (Segmentation:26+ somites, RNA in situ); 3 more
- impdh2: (Pharyngula:Prim-25, RNA in situ); (Pharyngula:Prim-15, RNA in situ); 3 more
- si:ch211-170d8.2: (Pharyngula:Prim-25, RNA in situ); (Pharyngula:Prim-5, RNA in situ); 5 more
- akr7a3: (Segmentation:26+ somites, RNA in situ); (Segmentation:20-25 somites, RNA in situ); 1 more
- sipa1l2a: (Segmentation:14-19 somites, RNA in situ)
- lbx2 (ladybird homeobox 2): (Pharyngula:Prim-5, RNA in situ) PMID:22077099
- zgc:103586: (Pharyngula:Prim-25, RNA in situ); (Pharyngula:Prim-5, RNA in situ); 3 more
- srfb: (Larval:Protruding-mouth, RNA in situ) PMID:18415940; (Pharyngula:Prim-5, RNA in situ); 3 more
- tead3a: (Segmentation:26+ somites, RNA in situ); (Pharyngula:Prim-25, RNA in situ); 3 more
- ppp1r1b: (Pharyngula:Prim-5, RNA in situ) PMID:27540357
- bin1b: (Pharyngula:Prim-5, RNA in situ); (Segmentation:26+ somites, RNA in situ); 3 more
- atp5mc1: (Pharyngula:Prim-5, RNA in situ); (Pharyngula:Prim-15, RNA in situ); 5 more
- kcnab1a: (Pharyngula:Prim-5, RNA in situ); (Segmentation:20-25 somites, RNA in situ); 1 more
- lamb2: (Pharyngula:Prim-5, RNA in situ) PMID:21246659; (Segmentation:14-19 somites, RNA in situ) PMID:21246659
- nip7: (Pharyngula:Prim-25, RNA in situ); (Segmentation:20-25 somites, RNA in situ); 3 more
- uqcrb: (Pharyngula:Prim-5, RNA in situ); (Segmentation:20-25 somites, RNA in situ); 1 more
- rpf2: (Segmentation:26+ somites, RNA in situ); (Pharyngula:Prim-5, RNA in situ); 1 more
- cdkn3: (Segmentation:26+ somites, RNA in situ); (Segmentation:20-25 somites, RNA in situ); 2 more
- sacs: (Pharyngula:Prim-5, RNA in situ) PMID:23280630
- gphna: (Hatching:Long-pec, RNA in situ) PMID:20843816; (Pharyngula:Prim-5, RNA in situ) PMID:20843816
- hhatlb: (Pharyngula:Prim-15, RNA in situ); (Pharyngula:Prim-5, RNA in situ); 3 more
- fmnl2b: (Pharyngula:Prim-5, RNA in situ) PMID:23072729
- mir214a: (Adult, RNA in situ) PMID:29487295
- cnrip1b: (Pharyngula:Prim-5, RNA in situ) PMID:28687732
- dag1: (Segmentation:14-19 somites, RNA in situ) PMID:18632251; (Pharyngula:Prim-15, immunohistochemistry) PMID:18632251; 1 more
- nln: (Segmentation:20-25 somites, RNA in situ); (Pharyngula:Prim-25, RNA in situ); 3 more
- im:7158329: (Pharyngula:Prim-25, RNA in situ); (Segmentation:20-25 somites, RNA in situ); 3 more
- mibp2: (Segmentation:20-25 somites, RNA in situ); (Segmentation:26+ somites, RNA in situ); 1 more
- naprt: (Segmentation:20-25 somites, RNA in situ); (Pharyngula:Prim-15, RNA in situ); 3 more
- trdn: (Pharyngula:High-pec, RNA in situ); (Segmentation:26+ somites, RNA in situ); 5 more
- gyg1a: (Segmentation:26+ somites, RNA in situ); (Pharyngula:Prim-15, RNA in situ); 3 more
- slc16a3b: (Pharyngula:Prim-25, RNA in situ); (Pharyngula:Prim-5, RNA in situ); 3 more
- casz1: (Pharyngula:High-pec, RNA in situ); (Segmentation:20-25 somites, RNA in situ); 3 more
- casq1a: (Hatching:Long-pec, RNA in situ); (Segmentation:20-25 somites, RNA in situ); 5 more
- ldha: (Pharyngula:Prim-5, RNA in situ); (Pharyngula:Prim-15, RNA in situ); 5 more
- pdlim5b: (Segmentation:26+ somites, RNA in situ); (Pharyngula:Prim-5, RNA in situ); 2 more
- mlf1: (Pharyngula:Prim-25, RNA in situ); (Segmentation:26+ somites, RNA in situ); 5 more
- myh7: (Larval:Protruding-mouth, RNA in situ) PMID:33052609
- pck1: (Segmentation:20-25 somites, RNA in situ); (Segmentation:26+ somites, RNA in situ); 1 more
- pmp22a: (Pharyngula:Prim-25, RNA in situ); (Pharyngula:Prim-15, RNA in situ); 2 more
- sh3bgr: (Hatching:Long-pec, RNA in situ) PMID:27233781; (Larval:Protruding-mouth, RNA in situ) PMID:27233781
- trim55b: (Segmentation:20-25 somites, RNA in situ); (Pharyngula:Prim-5, RNA in situ) PMID:31669374; 2 more
- tnni2a.3: (Segmentation:20-25 somites, RNA in situ); (Pharyngula:High-pec, RNA in situ); 6 more
- xirp2a: (Segmentation:20-25 somites, RNA in situ); (Segmentation:26+ somites, RNA in situ); 9 more
- tbx18: (Pharyngula:Prim-25, RNA in situ); (Pharyngula:High-pec, RNA in situ); 2 more
- dnaja: (Hatching:Long-pec, RNA in situ); (Segmentation:26+ somites, RNA in situ); 6 more
- desi2: (Segmentation:20-25 somites, RNA in situ); (Segmentation:26+ somites, RNA in situ); 1 more
- sgms2a: (Hatching:Long-pec, RNA in situ) PMID:41143154; (Pharyngula:Prim-5, RNA in situ) PMID:41143154
- cox4i1: (Pharyngula:Prim-15, RNA in situ); (Pharyngula:Prim-25, RNA in situ); 4 more
- tdh: (Pharyngula:Prim-15, RNA in situ); (Pharyngula:Prim-25, RNA in situ)
- pax3a: (Pharyngula:Prim-25, RNA in situ); (Pharyngula:Prim-15, RNA in situ)
- fmnl1b: (Pharyngula:Prim-5, RNA in situ) PMID:23072729
- atp2a2a: (Segmentation:26+ somites, RNA in situ); (Pharyngula:Prim-25, RNA in situ); 3 more
- slc8a4a: (Larval:Protruding-mouth, RNA in situ) PMID:17442698
- mlip (muscular LMNA-interacting protein): (Pharyngula:High-pec, RNA in situ); (Segmentation:20-25 somites, RNA in situ); 5 more
- sh3d19: (Segmentation:26+ somites, RNA in situ); (Pharyngula:Prim-5, RNA in situ); 2 more
- ndrg2: (Pharyngula:Prim-5, RNA in situ) PMID:37373150; (Pharyngula:Prim-5, RNA in situ); 6 more
- mybpc3: (Hatching:Long-pec, RNA in situ); (Segmentation:20-25 somites, RNA in situ); 6 more
- mxra8a: (Pharyngula:Prim-15, RNA in situ); (Pharyngula:Prim-25, RNA in situ)
- pxna: (Hatching:Long-pec, immunohistochemistry) PMID:23109907; (Pharyngula:Prim-15, RNA in situ) PMID:27806088; 2 more
- slc38a7: (Segmentation:26+ somites, RNA in situ); (Pharyngula:Prim-5, RNA in situ); 1 more
- rgcc: (Segmentation:20-25 somites, RNA in situ); (Pharyngula:High-pec, RNA in situ); 5 more
- zgc:92429: (Hatching:Long-pec, RNA in situ); (Pharyngula:Prim-25, RNA in situ); 5 more
- plod2: (Segmentation:20-25 somites, RNA in situ) PMID:17056240; (Segmentation:14-19 somites, RNA in situ) PMID:17056240; 2 more
- bnc1: (Pharyngula:Prim-5, RNA in situ) PMID:19956727
- ccdc80: (Pharyngula:High-pec, RNA in situ); (Pharyngula:Prim-15, RNA in situ); 5 more
- cd151: (Pharyngula:Prim-15, RNA in situ); (Pharyngula:Prim-5, RNA in situ); 3 more
- cthrc1a: (Hatching:Long-pec, RNA in situ); (Pharyngula:Prim-15, RNA in situ); 5 more
- rnpep: (Segmentation:26+ somites, RNA in situ); (Segmentation:20-25 somites, RNA in situ); 1 more
- hoxc6a: (Hatching:Long-pec, RNA in situ); (Pharyngula:High-pec, RNA in situ)
- tent5c: (Pharyngula:Prim-25, RNA in situ); (Segmentation:26+ somites, RNA in situ); 3 more
- srfa: (Larval:Protruding-mouth, RNA in situ) PMID:18415940; (Larval:Days 7-13, RNA in situ) PMID:18415940
- im:7153128: (Segmentation:14-19 somites, RNA in situ)
- sb:cb55: (Segmentation:20-25 somites, RNA in situ); (Segmentation:14-19 somites, RNA in situ); 2 more
- myo1cb: (Larval:Protruding-mouth, immunohistochemistry) PMID:23715127
- mrpl37: (Pharyngula:Prim-5, RNA in situ); (Segmentation:20-25 somites, RNA in situ); 1 more
- mt-nd2: (Segmentation:20-25 somites, RNA in situ); (Segmentation:26+ somites, RNA in situ); 1 more
- myhz2: (Segmentation:14-19 somites, RNA in situ) PMID:18078791; (Segmentation:26+ somites, RNA in situ); 2 more
- fxr2: (Pharyngula:High-pec, RNA in situ); (Segmentation:20-25 somites, RNA in situ); 5 more
- alcama: (Pharyngula:Prim-25, RNA in situ); (Segmentation:10-13 somites, RNA in situ) PMID:19007914; 3 more
- myl13: (Pharyngula:Prim-25, RNA in situ); (Pharyngula:Prim-5, RNA in situ); 5 more
- cbsb: (Pharyngula:Prim-25, RNA in situ); (Segmentation:20-25 somites, RNA in situ); 3 more
- mmp11a: (Larval:Day 4, immunohistochemistry) PMID:31816958; (Hatching:Long-pec, immunohistochemistry) PMID:31816958; 1 more
- slc2a3a: (Larval:Protruding-mouth, RNA in situ) PMID:19458281
- kctd9b: (Pharyngula:Prim-25, RNA in situ); (Segmentation:26+ somites, RNA in situ); 5 more
- atp5f1a: (Larval:Protruding-mouth, RNA in situ) PMID:22465854; (Hatching:Long-pec, RNA in situ) PMID:22465854; 1 more
- zgc:66156: (Segmentation:26+ somites, RNA in situ); (Pharyngula:Prim-25, RNA in situ); 5 more
- card19: (Segmentation:20-25 somites, RNA in situ); (Segmentation:26+ somites, RNA in situ); 1 more
- mrpl12 (mitochondrial ribosomal protein L12): (Pharyngula:Prim-5, RNA in situ); (Segmentation:20-25 somites, RNA in situ); 1 more
- lamc1: (Segmentation:14-19 somites, RNA in situ) PMID:21246659; (Pharyngula:Prim-5, RNA in situ) PMID:21246659
- fh: (Pharyngula:Prim-25, RNA in situ); (Pharyngula:Prim-15, RNA in situ); 5 more
- pccb: (Pharyngula:Prim-15, RNA in situ); (Segmentation:26+ somites, RNA in situ); 3 more
- sdha: (Hatching:Long-pec, RNA in situ); (Segmentation:26+ somites, RNA in situ); 5 more
- mylpfa: (Hatching:Long-pec, RNA in situ) PMID:30315160; (Segmentation:26+ somites, RNA in situ); 4 more
- ccng1: (Pharyngula:Prim-5, RNA in situ) PMID:19158429
- glo1: (Segmentation:26+ somites, RNA in situ); (Pharyngula:Prim-5, RNA in situ); 1 more
- pgam2: (Pharyngula:Prim-5, RNA in situ); (Segmentation:26+ somites, RNA in situ); 5 more
- tnni2b.2: (Pharyngula:Prim-15, RNA in situ); (Pharyngula:High-pec, RNA in situ); 5 more
- rdh10a: (Pharyngula:Prim-15, RNA in situ); (Pharyngula:High-pec, RNA in situ); 3 more
- cyria: (Pharyngula:Prim-5, RNA in situ); (Segmentation:20-25 somites, RNA in situ); 1 more
- ampd1: (Larval:Day 5, RNA in situ); (Hatching:Long-pec, RNA in situ); 1 more
- rcl1: (Segmentation:14-19 somites, RNA in situ)
- vstm4b: (Pharyngula:Prim-15, RNA in situ); (Hatching:Long-pec, RNA in situ); 2 more
- got2b: (Hatching:Long-pec, RNA in situ); (Pharyngula:High-pec, RNA in situ)
- trim55a: (Pharyngula:Prim-25, RNA in situ); (Pharyngula:Prim-5, RNA in situ); 4 more
- im:7142102: (Segmentation:20-25 somites, RNA in situ); (Hatching:Long-pec, RNA in situ); 5 more
- pdha1a: (Segmentation:26+ somites, RNA in situ); (Segmentation:20-25 somites, RNA in situ); 1 more
- polr1b: (Segmentation:20-25 somites, RNA in situ); (Pharyngula:Prim-25, RNA in situ); 3 more
- anxa11b: (Hatching:Long-pec, RNA in situ); (Pharyngula:High-pec, RNA in situ)
- col6a3: (Pharyngula:Prim-5, RNA in situ) PMID:31882701
- jun: (Pharyngula:Prim-25, RNA in situ); (Pharyngula:Prim-15, RNA in situ)
- rars1: (Segmentation:26+ somites, RNA in situ); (Pharyngula:Prim-5, RNA in situ); 1 more
- efemp2a: (Pharyngula:High-pec, RNA in situ); (Pharyngula:Prim-5, RNA in situ); 5 more
- arhgef1: (Pharyngula:Prim-15, RNA in situ); (Segmentation:20-25 somites, RNA in situ); 3 more
- xirp2b: (Pharyngula:High-pec, RNA in situ); (Pharyngula:Prim-5, RNA in situ); 5 more
- im:7140810 (im:7140810): (Segmentation:20-25 somites, RNA in situ); (Pharyngula:Prim-5, RNA in situ); 6 more
- eno3: (Pharyngula:Prim-5, RNA in situ); (Pharyngula:High-pec, RNA in situ); 5 more
- atp5pd: (Pharyngula:Prim-15, RNA in situ); (Pharyngula:High-pec, RNA in situ); 5 more
- lrrfip1a: (Pharyngula:Prim-15, RNA in situ); (Pharyngula:Prim-25, RNA in situ)
- rprmb: (Segmentation:20-25 somites, RNA in situ); (Segmentation:26+ somites, RNA in situ); 3 more
- tmed1a: (Segmentation:20-25 somites, RNA in situ); (Pharyngula:Prim-5, RNA in situ); 2 more
- si:ch211-201h21.5: (Pharyngula:Prim-25, RNA in situ); (Pharyngula:Prim-15, RNA in situ)
- hsp90aa1.2: (Pharyngula:Prim-5, RNA in situ); (Pharyngula:Prim-15, RNA in situ); 6 more
- col6a2: (Larval:Day 5, RNA in situ) PMID:26362255; (Pharyngula:Prim-5, RNA in situ) PMID:31882701; 1 more
- sb:cb429: (Segmentation:26+ somites, RNA in situ); (Segmentation:20-25 somites, RNA in situ); 1 more
- ehd1b (EH domain containing 1b): (Pharyngula:Prim-5, RNA in situ); (Segmentation:20-25 somites, RNA in situ); 3 more
